12472567-Table4
Homo sapiens, Harmonizome dataset GeneSigDB Published Gene Signatures

Study: PMID:12472567
Link: http://genesigdb.org/genesigdb/signaturedetail.jsp?signatureId=12472567-Table4
Set type: PubMedID
Association: gene-PubMedID associations by PubMedID of publication reporting gene signature
Measurement: association by data aggregation

Genes (12):
BCL2, CD58, CD70, CR2, FCER2, IL1B, MYC, NFATC1, PIM1, PTPRC, TNFSF4, TOP1
